# epithelium development

Organism: Bos taurus
Source: Gene Ontology annotations
Aspect: biological process
Further genes annotated only to more specific terms: 400
Evidence codes: IBA biological aspect of ancestor; IEA electronic annotation; ISS sequence or structural similarity

The process whose specific outcome is the progression of an epithelium over time, from its formation to the mature structure. An epithelium is a tissue that covers the internal or external surfaces of an anatomical structure.

Genes annotated directly (2):
- KRT8 (keratin 8): involved in, ISS
- MANSC4 (MANSC domain containing 4): involved in, IBA

Genes annotated directly: involved in, IEA (7):
ASCL3 ASCL4 ASCL5 CDHR2 FOXJ1 LOC539323 PDX1

Identifier: GO:0060429
Parent terms: is a tissue development; is a animal gross anatomical part developmental process
Child terms with annotated genes: neural plate development (1); morphogenesis of an epithelium (153); endothelium development (40); retinal pigment epithelium development (4); neural tube development (30); epithelial cell differentiation (235); embryonic heart tube development (29); pericardium development (6); lung epithelium development (6); somite development (22); mammary gland epithelium development (9); renal tubule development (36); otic vesicle development (1); kidney epithelium development (61); ureter urothelium development (1); skin epidermis development (34); epithelium regeneration (1)
